leucyl-tRNA aminoacylation
Nakaseomyces glabratus CBS 138, Gene Ontology annotations

The process of coupling leucine to leucyl-tRNA, catalyzed by leucyl-tRNA synthetase. The leucyl-tRNA synthetase is a class-I synthetase. The activated amino acid is transferred to the 2'-OH group of a leucine-accetping tRNA. The 2'-O-aminoacyl-tRNA will ultimately migrate to the 3' position via transesterification.

Identifier: GO:0006429
Parent terms: is a tRNA aminoacylation for protein translation
Aspect: biological process
Evidence codes: IEA electronic annotation

Genes annotated directly (1):
- CAGL0J03652g: acts upstream of or within, IEA
